# NY

Organism: Homo sapiens
Source: Harmonizome dataset COSMIC Cell Line Gene Mutation Profiles
Set type: cell line
Association: gene-cell line associations by mutation of gene in cell line
Measurement: gene mutation by data aggregation

Genes (631):
PKHD1L1 SUPT6H FAM27E5 APOBR SORBS2 SYNE1 FBXO7 ARAP1 GSDMD MATR3 GALNT13 CRABP2 PLEKHA5 SLC25A31 PTCHD1 SYNPO2L UST KDM2A VGLL4 PPFIA4 SCD5 GNA15 ANK2 DIDO1 MARF1
DNAH7 CABIN1 NR0B2 COMMD1 BPHL MYO1D NDST4 GPRASP2 FAM120C GPR78 SNX4 ARHGAP36 SLC38A11 CDK5RAP3 CACNA1H MACF1 TG GRK7 NCSTN SRCAP ZC3H12C PLEC MIGA1 UVRAG PRKDC
NAALADL2 SDK2 PCDHGA1 MTERF4 ELAVL2 DAAM1 TRIM42 WWC1 COPB1 TBC1D23 CNTNAP2 CAPN2 MAVS ATP9A CABP5 HRH2 KHSRP ATR FKBP1C ABCA6 ERAL1 FILIP1 NME3 ZBTB5 RTP2
TEX13B PIK3R1 SLC44A4 DNAH6 ZWILCH GH2 GABBR1 SPTBN5 CAPN12 ZC3HAV1 ATAD5 HNRNPAB KTN1 ILF3 PLXNA4 SLC22A1 WFDC3 ARHGEF10L LGALS12 LCE1F DQX1 ZNF257 CYP4F2 CEP290 ZNF57
BDH1 RAD54B TAF4 PSG5 IZUMO2 OR5AS1 OR4C12 ATP13A1 BOD1L1 ARHGEF11 KRT40 TPO OR2A5 PPP6R1 STXBP2 PCDHB8 DERL2 ATF1 RGS9 FLT1 TMPRSS2 BRD3 MMP26 JMJD1C GJC3
PTPN2 ATP2B4 B3GNT8 CCDC24 HELZ EPS15 CNKSR1 IGHMBP2 LRRN3 FAM181A MUC4 KIFC1 EPHA5 SLC4A10 CYP4F8 PEX1 MUC16 SLC2A5 SLC2A11 HDAC5 RASGRP2 HERC2 AHNAK2 SIK2 UBE2O
MED15 NEB UBA6 LCT GREB1 GPR155 ANKRD26 QRICH1 SPHK2 ANKRD30B SLC37A3 PTPRN2 CD74 PSMB4 KIDINS220 DENND1C COL16A1 USP26 ZFPM2 CDV3 ATF7IP CIDEA USH2A PLIN4 GGA2
KMT2C CCNG2 SLC30A5 DCSTAMP SERPIND1 KIR3DL1 MUC17 ADGRG5 PCDHGB2 CIBAR2 PKN1 WDR64 HIGD2B BANP SYNE2 DPF3 KIAA1549 CYP4A22 CDK5RAP2 TUFT1 RHOT2 ITGAD MAPK3 ZFHX2 COL6A6
AP1G2 TRIM62 PCDHGB7 CEP112 ADGRV1 MAST3 LSP1 EPHA7 ZFAT TTN COMMD4 ZNF461 CHRNA5 SPTB PTGR3 CENPF C2CD3 ACTR5 SLC24A4 TPR ITFG2 SQLE BBS1 ARID1A RNF213
IFRD1 BBS9 STARD8 CCDC91 CNTROB RHOBTB1 CAPN9 COL18A1 ZMAT3 CYP2C9 MYH7 CD1C PRDM1 PKD1L2 ADAMTSL3 LCE1C DENND2A SPDYE1 OGDH OR5D3 L3MBTL4 SRGAP2 EXOG PCDHGA6 POLA2
MYO5C TPTE2 SYT3 IGSF1 PRIM2 NF1 RGS18 TBL3 VWA5B1 WDFY3 OVGP1 PRRG4 C6 CCNB3 TEX10 GFER SKP2 ALDH1L2 COL28A1 MYH4 OR4D5 H2AC6 KIF20B SLCO1B7 MARK1
SGK3 NHSL1 USP1 TIE1 SERPINB8 PRSS36 MROH7 ABCC4 PCDHB7 RRBP1 TMEM54 PKNOX1 PWP2 LRATD2 GHRL ZNF764 ADAMTS15 IL17C WDR76 MAP1S QSER1 LTN1 SLC13A1 PPFIBP2 PDCD6IP
FER1L6 SGCA MUC12 RTCA SYT4 SLC25A10 LMOD3 RGMA NBPF10 WNT10A TSKS TLR8 IFNAR2 GGNBP2 ATP2C2 C5AR1 IFT38 CPAMD8 CYP2A6 LRRC41 HDAC9 RBAK PPP1R9A IL17A RBM22
RB1 UNC5A LIG3 TLN2 E2F8 SPAG16 TM9SF1 ZNF429 OR4L1 WDR59 OR2A4 G3BP2 ETS2 CCDC27 ZNF76 CACNA1I MYO18B OPHN1 SLC24A2 COL6A2 REXO1 GPLD1 R3HDM2 PSMD3 SCN1A
FREM3 ZNF416 NBPF20 ZKSCAN7 OR4K13 KIF17 ZNF559 ZNF707 CALD1 AFF1 ZNF829 CDCA5 ATG4A THSD7B DDX47 HS6ST2 AGPAT1 ESR1 ATP8B3 HSD17B7 PDE4D STT3A WDR36 CCDC124 VANGL1
OAS2 CARD6 PCDHB6 GJA9 ADAMTS9 AMER3 DZANK1 GPATCH4 ARHGAP21 KCTD14 PCDHGA8 MAPK6 ZBTB17 NMUR1 POSTN ATAD3B FBXO47 KLK5 IRAK1 HEXA HSD17B8 CTAGE1 SLC17A2 PCDHA7 PRMT3
CD82 TRIML2 NEXN RAPGEF1 FAM135B MPL GAS7 NLGN2 CSMD3 TRMT11 ALG10B KIF27 FAM170A DDR1 CCDC78 GLT1D1 H4C2 BAHD1 PRPF3 BLTP1 OR2M2 ERI3 PCDHA13 MAML1 TCF19
AKNA ZIK1 TAF1C SLC38A8 CCDC40 AGBL1 ASB7 CASP10 CTTNBP2NL HLA-DRB1 FERMT3 CROCC LRRTM2 HNRNPDL SFXN2 TMC7 CPAP POLE TOX3 EXT1 IQCE MADCAM1 FOXI1 SYBU EFR3A
NEMP1 FAM162A EPB42 SETBP1 SLC25A41 PABPC1 SAR1A OLFM3 RAB19 ACTN2 ZNF780B ZNF391 RXFP1 TRIM29 ZNF25 IRAG1 MAG OR2AG1 WDR33 SIGLEC8 INTS7 CNTRL BPTF AOAH PAX7
S100PBP PLEKHG3 HNRNPM CKAP2 ZRANB3 LIMCH1 HMGCL PAPOLB SIGLEC1 WWC3 CCDC152 PITPNM3 PSD2 OR51E2 WDR5B ZNF69 SPINK13 PTPRT PRB3 GAL3ST4 NDUFS4 GON4L CRNN SEC14L1 KLKB1
TUBB6 CNDP1 AKAP9 DNAH14 FCGBP ZFC3H1 MYLK TRIM32 NUBPL RPS6KA2 CCDC62 RFPL1 ANXA6 CAPN14 CASP6 CLCA1 OR5K4 UNC5B ABRAXAS1 TPD52L1 SLC35A2 MCMBP NYAP2 FAM169A PTPRZ1
KIAA0319L TAOK3 RPS6 GVQW1 TSEN54 GALR1 CYP4F3 UNC45B GARIN5A SPIRE1 CEP63 OR6C6 GPATCH1 LGR6 DNAH3 WDR45 CBLIF LRRC8E SEMA6A ZSCAN5B CEP295 CDH23 GJB3 MDC1 PXDNL
GRB14 B4GALT7 HYDIN EYS PACS2 ENTPD6 MACO1 HLA-C DNAH5 MYH13 HBE1 OMP KLK8 AHCTF1 KLHL13 BIRC6 SACK1B KIF3C GRM3 VTN RGPD3 HSD17B6 FAT3 DNER NWD2
KLC1 SEMA4C ZC3H14 MYBPC2 GOLGA8IP SCNN1D CDCA8 AFAP1L1 NUP155 SPEF1 OBSCN SPIN1 PLEKHH3 AKAP8 ADAMTS20 FN3K UCP2 IDE A2ML1 TTBK1 TUBB8 RADIL PRSS22 SNRNP200 AXDND1
SLC4A1AP POTEA HSP90AA1 RAB3GAP2 SPEF2 LCE1D POLR3G GPSM1 IGFN1 ANKRD30A EPHA6 FRMD4B EPHX4 GBP3 INSL4 PDZRN4 MCOLN1 GRXCR1 BIN2 RTEL1 FAT4 SIX1 ZDHHC18 BCL11A WDFY4
PIK3C2B SLC1A5 PCDHB15 ADH7 CLSTN3 HACD3
